subcutaneous mycosis
Homo sapiens, Harmonizome dataset DISEASES Text-mining Gene-Disease Association Evidence Scores

A fungal infectious disease that results_in infection located_in skin or located_in subcutaneous tissue, has_material_basis_in Fungi, which penetrate the dermis or even deeper during or after a skin trauma. (Human Disease Ontology, DOID_0050135)

Set type: disease
Association: gene-disease associations from automated text-mining of biomedical literature
Measurement: association by text-mining

Genes (40):
CLEC4E, CARD9, ENTPD2, CDC42, DCPS, RAET1E, CD207, WDFY2, VPREB1, LY75, CLEC4C, DCLK3, CD68, SYK, CSN1S1, CBS, FBXO17, CLEC3A, CLEC2B, CLEC10A, CTSA, CD209, LAP3, FN1, MICA,
CCR1, CD86, MMP1, IRF1, CA2, HBD, HLA-A, IL10, TGFB1, ACP3, PER1, HBB, CXCR3, PRKN, TNF
